Organism: Mus musculus
Source: Alliance of Genome Resources disease annotations
Evidence codes: IEA electronic annotation

Associated genes (1):
- Rpl27 (ribosomal protein L27): implicated via orthology, IEA based on RPL27 (Hsa)

Disease: Diamond-Blackfan anemia 16
A Diamond-Blackfan anemia that has material basis in heterozygous mutation in the RPL27 gene on chromosome 17q21.31.
Identifier: DOID:0111893
Synonyms: DBA16; RPL27-RELATED CONDITION; RPL27-related Diamond-Blackfan anemia
Parent terms: is a autosomal dominant disease; is a Diamond-Blackfan anemia
